Organism: Homo sapiens
Source: DoRothEA
Confidence scale: A (highest, curated) to E (lowest, predicted from motifs or co-expression)

Confidence C, negative mode of regulation (1):
SLC1A4

Confidence C, positive mode of regulation (20):
ARHGEF1, ARID1A, ASPH, BCAR1, CERCAM, FNDC3B, HMGB1, KCNK1, MAD2L1BP, MTDH, NRSN2, PARVB, PLEC, RUNX1, SERPINH1, STAR, STARD10, TXNDC5, UBC, VEGFA

Transcription factor: CREB3L1 (cAMP responsive element binding protein 3 like 1)
